Organism: Homo sapiens
Source: Harmonizome dataset Pathway Commons Protein-Protein Interactions
Set type: interacting protein
Association: protein-protein associations from low-throughput or high-throughput protein-protein interaction data
Measurement: association by data aggregation

Genes (21):
SHC1, PIK3R3, JAK1, PIK3CA, PIK3C2B, PLG, PDGFRB, PLAT, PIK3C2A, PIK3CG, PLCG1, PLCG2, PIK3C3, HNF4A, RASA1, PIK3R2, UBC, PIK3CD, PIK3CB, PIK3R1, TAF1

Set: PDGFD
platelet derived growth factor D. The protein encoded by this gene is a member of the platelet-derived growth factor family. The four members of this family are mitogenic factors for cells of mesenchymal origin and are characterized by a core motif of eight cysteines, seven of which are found in this factor. This gene product only forms homodimers and, therefore, does not dimerize with the other three family members. It differs from alpha and beta members of this family in having an unusual N-terminal domain, the CUB domain. Two splice variants have been identified for this gene. [provided by RefSeq, Jul 2008] (NCBI Entrez Gene Database, 80310)
Link: http://www.ncbi.nlm.nih.gov/gene/80310
